Organism: Mus musculus
Source: Gene Ontology annotations
Aspect: molecular function
Evidence codes: IBA biological aspect of ancestor; IDA direct assay; IEA electronic annotation; ISO sequence orthology

Genes annotated directly (3):
- Degs1 (delta 4-desaturase, sphingolipid 1): enables, IDA PMID:23143414; IEA; ISO
- Degs1l (delta 4-desaturase, sphingolipid 1 like): enables, ISO
- Rpe65 (retinal pigment epithelium 65): enables, IBA

GO term: retinol isomerase activity
Catalysis of the reaction: all-trans-retinol = 11-cis-retinol.
Identifier: GO:0050251
Synonyms: all-trans-retinol 11-cis-trans-isomerase activity; all-trans-retinol isomerase activity
Parent terms: is a cis-trans isomerase activity
